# WAY-296643

Organism: Homo sapiens
Source: Probes & Drugs

Targets (6):
- MAPT (microtubule associated protein tau): biochemical pActivity 4.85
- HTT (huntingtin): biochemical pActivity 4.45
- ALDH1A1 (aldehyde dehydrogenase 1 family member A1): biochemical pActivity 4.9
- POLB (DNA polymerase beta): biochemical pActivity 4.05
- FTL (ferritin light chain): biochemical pActivity 4.45
- NPSR1 (neuropeptide S receptor 1): biochemical pActivity 5.0
